# ATP-dependent activity, acting on RNA

Organism: Gallus gallus
Source: Gene Ontology annotations
Aspect: molecular function
Evidence codes: IEA electronic annotation

Catalysis of the reaction: ATP + H2O = ADP + phosphate; this reaction requires the presence of RNA, and it drives another reaction.

Genes annotated directly: enables, IEA (5):
- DHX8 (DEAH-box helicase 8)
- IGHMBP2 (immunoglobulin mu binding protein 2)
- YTHDC2 (YTH domain containing 2)
- DDX11 (DEAD/H-box helicase 11)
- DHX38 (DEAH-box helicase 38)

Further genes annotated to more specific terms (62):
DDX42, IFIH1, SKIV2L2, DDX24, DDX21, SNRNP200, DDX47, MOV10, DDX31, DDX3X, DDX55, HELZ, EIF4A2, DHX34, A0A8V0WZX0, MOV10L1, TDRD9, DHX30, FANCM, DDX51, SUPV3L1, DHX40, UPF1, DHX15, DDX49,
DDX46, G3BP1, A0A8V1A712, RAD54L2, LOC121112994, DDX18, DDX41, DDX27, LOC423693, DHX58, DDX17, DDX59, DHX36, DDX19, DHX57, DDX52, SKIV2L, DHX35, DDX10, DHX29, LOC121108097, DDX43, EIF4A3, SETX, DDX1,
DDX6, DDX54, DDX25, DDX28, DHX33, AQR, DDX5, DHX32, DDX4, A0A8V1A7M6, PIF1, DDX20

Identifier: GO:0008186
Synonyms: ATPase activity, acting on RNA; ATPase, acting on RNA; RNA-dependent adenosinetriphosphatase activity; RNA-dependent ATPase activity
Parent terms: is a ATP-dependent activity
Child terms with annotated genes: RNA helicase activity (63); DNA/RNA helicase activity (6)
